# decreased length of trigeminal nerve

Organism: Xenopus laevis
Source: Xenbase phenotype annotations

Decreased length or shortening of the trigeminal nerve.

Genes whose perturbation gives this phenotype (2):
- mapt.L (microtubule associated protein tau L homeolog): morpholino injection PMID:25656701
- mapt.S (microtubule associated protein tau S homeolog): morpholino injection PMID:25656701

Identifier: XPO:0103583
Synonyms: short trigeminal nerve
